1,4-alpha-glucan branching enzyme activity
Macaca mulatta, Gene Ontology annotations

Catalysis of the transfer of a segment of a (1->4)-alpha-D-glucan chain to a primary hydroxyl group in a similar glucan chain.

Identifier: GO:0003844
Synonyms: 1,4-alpha-D-glucan:1,4-alpha-D-glucan 6-alpha-D-(1,4-alpha-D-glucano)-transferase activity; 1,4-glucan-6-(1,4-glucano)-transferase activity
Parent terms: is a hexosyltransferase activity
Aspect: molecular function
Evidence codes: IBA biological aspect of ancestor; IEA electronic annotation

Genes annotated directly (1):
- GBE1 (1,4-alpha-glucan branching enzyme 1): enables, IEA; IBA
